Organism: Homo sapiens
Source: Probes & Drugs

Targets (4):
- JAK1 (Janus kinase 1): covalent; biochemical pActivity 5.85
- JAK2 (Janus kinase 2): covalent
- JAK3 (Janus kinase 3): covalent; biochemical pActivity 6.76
- TYK2 (tyrosine kinase 2): covalent

Compound: PD135354
